# cerebellar ataxia, neuropathy, and vestibular areflexia syndrome

Organism: Rattus norvegicus
Source: Alliance of Genome Resources disease annotations
Evidence codes: IEA electronic annotation

A syndrome characterized by adult onset of features ranging from isolated sensory peripheral neuropathy to slowly progressive cerebellar ataxia, neuropathy, and vestibular areflexia that has material basis in homozygous or compound heterozygous pentanucleotide repeat expansion or truncation mutations in the RFC1 gene on chromosome 4p14. Additional associated features include cough and gastroesophageal reflux.

Associated genes (1):
- Rfc1 (replication factor C subunit 1): implicated via orthology, IEA based on RFC1 (Hsa)

Identifier: DOID:0070148
Synonyms: CANVAS; CEREBELLAR ATAXIA WITH NEUROPATHY AND BILATERAL VESTIBULAR AREFLEXIA SYNDROME; hereditary sensory and autonomic neuropathy type 1B; hereditary sensory and autonomic neuropathy, type IB; hereditary sensory and autonomic neuropathy, type I, with cough and gastroesophageal reflux; hereditary sensory neuropathy type 1B
Parent terms: is a hereditary sensory and autonomic neuropathy; is a autosomal recessive disease; is a cerebellar ataxia; is a syndrome; is a gastroesophageal reflux disease; is a Bilateral Vestibulopathy; is a Cough
